Organism: Drosophila melanogaster
Source: Gene Ontology annotations
Aspect: cellular component
Evidence codes: IBA biological aspect of ancestor; IEA electronic annotation; IPI physical interaction

Genes annotated directly (2):
- Gclm: part of, IPI with Gclc PMID:11698394; IPI with Gclc PMID:12954617; IBA
- Gclc: part of, IPI with Gclm PMID:11698394; IBA; IEA

GO term: glutamate-cysteine ligase complex
An enzyme complex that catalyzes the ligation of L-glutamate to L-cysteine, forming gamma-L-glutamyl-L-cysteine.
Identifier: GO:0017109
Synonyms: gamma-glutamylcysteine synthetase complex
Parent terms: is a catalytic complex; part of cytoplasm
